Relations of Homo sapiens C1QTNF7 in MSigDB transcription factor motif sets, through Pathway Commons

C1QTNF7 has its expression controlled by ATF6; CDX2; CREB1; E4F1; ESRRA; FOXO3; FOXO4; GFI1; HSF2; LEF1; NFIL3; NR1H4; PAX4; PITX2.